Organism: Mus musculus
Source: Rat Genome Database disease ontology annotations
Evidence codes: IEP expression pattern; IMP mutant phenotype; ISO sequence orthology

Genes annotated directly (18):
- Cbl (Cbl proto-oncogene): ISO from ClinVar PMID:20694012
- Ccnd1 (cyclin D1): ISO from CTD PMID:12151359
- Cdkn1a (cyclin dependent kinase inhibitor 1A): IMP PMID:10430900; ISO PMID:11684723; ISO from CTD PMID:12151359
- Egfr (epidermal growth factor receptor): ISO from CTD PMID:8603490 | susceptibility, IMP PMID:10943841
- Erbb2 (erb-b2 receptor tyrosine kinase 2): ISO from CTD PMID:8603490
- Hras (Hras proto-oncogene, GTPase): ISO from CTD PMID:8330346
- Map2k4 (mitogen-activated protein kinase kinase 4): IMP PMID:20610622
- Mmp2 (matrix metallopeptidase 2): treatment, IEP PMID:20619141
- Nqo1 (NAD(P)H dehydrogenase, quinone 1): ISO from CTD PMID:9496914
- Odc1 (ornithine decarboxylase, structural 1): ISO from CTD PMID:17928125
- Pla2g4a (phospholipase A2, group IVA (cytosolic, calcium-dependent)): ISO PMID:16621493
- Ptges (prostaglandin E synthase): ISO PMID:16621493
- Ptgs2 (prostaglandin-endoperoxide synthase 2): ISO from CTD PMID:12151359
- Sod2 (superoxide dismutase 2, mitochondrial): ISO from CTD PMID:11507057
- Sprr1a (small proline-rich protein 1A): ISO from CTD PMID:8617999
- Tgfa (transforming growth factor alpha): ISO from CTD PMID:8603490
- Tgfb1 (transforming growth factor, beta 1): ISO from CTD PMID:20172950 | disease progression, IEP PMID:7954410
- Tyr (tyrosinase): treatment, IMP PMID:15007389

Further genes annotated to more specific terms (54):
Birc2 Birc3 Ccl20 Cd274 Cd8a Cib1 Clu Ctla4 Cxcr4 Fgf10 Foxp3 H2-Ab1 H2-Eb1 Hgf Ifna16 Il10 Il12b Il2 Il21 Il4 Il6 Il7 Itgal Kdr Klrk1
Krt10 Krt16 Mapk8 Mir21a Myd88 Ncr1 Nlrp1a Nlrp3 Nrg1 Pdcd1 Ptpn11 Ptpn6 Rhoh Serpina3n Serpinf1 Tap1 Tlr2 Tlr3 Tlr4 Tlr7 Tlr8 Tlr9 Tmc6 Tmc8 Tnf
Tnfrsf18 Trp53 Trpv3 Vegfa

Disease: papilloma
A cell type benign neoplam that is composed of epithelial tissue on papillae of vascularized connective tissue.
Identifier: DOID:2615
Synonyms: papillomas; papillomatoses; papillomatosis
Parent terms: is a cell type benign neoplasm; is a squamous cell neoplasm
Child terms with annotated genes: recurrent respiratory papillomatosis (8); focal nonepidermolytic palmoplantar keratoderma (2); squamous cell papilloma (2); choroid plexus papilloma (1); skin papilloma (41); inverted papilloma (4); Ichthyosis Hystrix Gravior (1); Laryngeal Papillomatosis (3)
